Cell type: Macrophage, Liver, Liver Cancer
Species: Homo sapiens
Database: CellMarker 2.0
Cell Ontology: CL:0000235
Papers: Prognostic value of macrophage polarization markers in epithelial neoplasms and melanoma. A systematic review and meta-analysis. Modern pathology : an official journal of the United States and Canadian Academy 2020 (PMID 32291396) | Reconstruction of cell spatial organization from single-cell RNA sequencing data based on ligand-receptor mediated self-assembly. Cell research 2020 (PMID 32541867)
Tissue: Liver
Condition: Liver Cancer

Marker genes (4):
- CD14 (CD14 molecule): experiment (PMID 32291396)
- CD68 (CD68 molecule): experiment (PMID 32541867)
- ITGAX (integrin subunit alpha X): experiment (PMID 32291396)
- SIGLEC1 (sialic acid binding Ig like lectin 1): reported as CD169; experiment (PMID 32291396)
